regulation of proteolysis (GO:0030162)
Caenorhabditis elegans, WormEnrichr library GO Biological Process GeneRIF Predicted zscore

Set type: genes predicted for the term from their co-expression with genes already linked to it

Genes (200):
adr-1, ama-1, amx-1, ani-1, apc-1, apc-17, apr-1, aspm-1, atm-1, attf-2, attf-3, B0511.12, baz-2, bltp-2, bmk-1, brf-1, C01G6.3, C35E7.5, C41D11.3, cam-1, capg-1, capg-2, cbp-1, ccar-1, cdc-5L,
cdh-4, cdl-1, cec-5, ced-9, cfim-2, cfp-1, chd-3, cip-2A, citk-1, citk-2, cmtr-1, cnt-2, coh-1, cpsf-1, cpsf-3, ctf-18, cyk-4, dcr-1, ddx-17, div-1, dnc-1, dpy-26, dpy-28, dsh-2, edc-4,
efl-1, emb-5, ergo-1, evl-14, F12F6.1, F54B3.1, fcd-2, gcn-2, gei-8, gex-2, gex-3, gip-1, glel-1, gon-4, hcp-1, hcp-2, hcp-6, hecd-1, hel-1, him-1, him-17, hira-1, hmp-1, hrpr-1, hsr-9,
icp-1, inx-3, isw-1, kle-2, knl-1, lag-1, let-363, let-418, let-711, let-765, lex-1, lin-13, lin-38, lin-49, lin-53, mat-1, math-33, mcd-1, mcm-3, mcm-4, mcm-5, mcm-7, mel-28, mep-1, mes-3,
mes-4, met-2, mig-38, mtk-1, mtm-3, mtr-4, mus-101, nfi-1, noca-1, npp-10, npp-14, npp-15, npp-21, npp-3, npp-5, npp-6, npp-8, nrde-3, panl-3, pbrm-1, pcmd-1, phf-10, pig-1, plk-1, pold-1,
pole-1, ppm-1.D, pqe-1, pqn-65, prp-8, rad-54.L2, rbr-2, rcq-5, rgr-1, rha-1, rif-1.1, rig-4, rod-1, rpa-1, rpb-2, rrf-1, sas-1, sax-2, scc-1, scc-2, scc-3, sdc-1, set-16, set-2, set-21,
sftb-1, sin-3, sma-1, smc-3, smc-4, smgl-2, smk-1, smrd-1, snpc-4, snrp-200, soap-1, spdl-1, spin-4, spr-4, spr-5, spt-16, spt-5, src-1, srgp-1, ssl-1, sur-2, swsn-2.2, swsn-4, swsn-6, swsn-7,
syf-3, T16G12.6, T24B8.7, taf-1, tam-1, teg-4, ten-1, tftc-3, thoc-1, tim-1, tlk-1, top-2, tra-2, trr-1, ubq-1, ubr-5, ulp-2, unc-40, wnk-1, xpo-1, Y119C1A.1, Y48G1C.8, Y77E11A.7, zen-4, zyg-9
